Enterocyte, Epithelium
Mus musculus, CellMarker 2.0

Cell Ontology: CL:0000584
Papers: Current best practices in single-cell RNA-seq analysis: a tutorial. Molecular systems biology 2019 (PMID 31217225)
Tissue: Epithelium
Condition: normal

Marker genes (1):
- Arg2 (arginase type II): experiment (PMID 31217225)
